Organism: Homo sapiens
Source: miEAA, GO Annotations indirect mature

microRNAs (196):
hsa-let-7e-5p, hsa-miR-1-3p, hsa-miR-100-3p, hsa-miR-103a-3p, hsa-miR-107, hsa-miR-10b-5p, hsa-miR-1178-3p, hsa-miR-1207-5p, hsa-miR-1247-5p, hsa-miR-1249-5p, hsa-miR-1252-5p, hsa-miR-1253, hsa-miR-1267, hsa-miR-127-5p, hsa-miR-1277-5p, hsa-miR-129-5p, hsa-miR-130b-5p, hsa-miR-1323, hsa-miR-143-5p, hsa-miR-146a-5p, hsa-miR-155-3p, hsa-miR-15a-5p, hsa-miR-15b-5p, hsa-miR-16-5p, hsa-miR-181a-2-3p,
hsa-miR-182-3p, hsa-miR-1827, hsa-miR-186-5p, hsa-miR-1908-5p, hsa-miR-190a-3p, hsa-miR-195-5p, hsa-miR-196a-5p, hsa-miR-204-5p, hsa-miR-206, hsa-miR-211-5p, hsa-miR-2110, hsa-miR-216b-5p, hsa-miR-218-5p, hsa-miR-2355-5p, hsa-miR-26a-1-3p, hsa-miR-26a-2-3p, hsa-miR-26b-5p, hsa-miR-297, hsa-miR-29a-5p, hsa-miR-3065-3p, hsa-miR-30a-5p, hsa-miR-30b-5p, hsa-miR-30c-5p, hsa-miR-30d-5p, hsa-miR-30e-5p,
hsa-miR-3133, hsa-miR-3150a-3p, hsa-miR-3153, hsa-miR-3163, hsa-miR-3171, hsa-miR-3185, hsa-miR-3189-5p, hsa-miR-3192-5p, hsa-miR-329-3p, hsa-miR-335-3p, hsa-miR-335-5p, hsa-miR-34a-5p, hsa-miR-3616-5p, hsa-miR-362-3p, hsa-miR-3667-3p, hsa-miR-367-5p, hsa-miR-3672, hsa-miR-3685, hsa-miR-375-3p, hsa-miR-376a-3p, hsa-miR-376b-3p, hsa-miR-378a-5p, hsa-miR-382-5p, hsa-miR-3919, hsa-miR-3920,
hsa-miR-3928-5p, hsa-miR-3929, hsa-miR-3941, hsa-miR-410-3p, hsa-miR-424-5p, hsa-miR-4260, hsa-miR-4271, hsa-miR-4286, hsa-miR-4310, hsa-miR-4311, hsa-miR-4423-5p, hsa-miR-4446-5p, hsa-miR-4478, hsa-miR-4497, hsa-miR-450a-2-3p, hsa-miR-4524a-3p, hsa-miR-4524b-3p, hsa-miR-455-3p, hsa-miR-4649-3p, hsa-miR-466, hsa-miR-4672, hsa-miR-4688, hsa-miR-4711-3p, hsa-miR-4712-5p, hsa-miR-4722-5p,
hsa-miR-4725-3p, hsa-miR-4734, hsa-miR-4753-3p, hsa-miR-4755-5p, hsa-miR-4756-3p, hsa-miR-4758-3p, hsa-miR-4763-3p, hsa-miR-4767, hsa-miR-4768-3p, hsa-miR-4775, hsa-miR-4789-3p, hsa-miR-4789-5p, hsa-miR-4795-5p, hsa-miR-4796-3p, hsa-miR-4797-5p, hsa-miR-484, hsa-miR-485-5p, hsa-miR-490-3p, hsa-miR-497-5p, hsa-miR-5002-5p, hsa-miR-5003-3p, hsa-miR-5006-3p, hsa-miR-5007-5p, hsa-miR-5011-5p, hsa-miR-5093,
hsa-miR-511-3p, hsa-miR-5197-3p, hsa-miR-520g-3p, hsa-miR-520h, hsa-miR-548a-3p, hsa-miR-548ar-3p, hsa-miR-548az-3p, hsa-miR-548e-3p, hsa-miR-548f-3p, hsa-miR-548o-3p, hsa-miR-5572, hsa-miR-5582-3p, hsa-miR-567, hsa-miR-5699-5p, hsa-miR-573, hsa-miR-593-3p, hsa-miR-603, hsa-miR-6077, hsa-miR-6134, hsa-miR-615-5p, hsa-miR-623, hsa-miR-627-3p, hsa-miR-634, hsa-miR-6499-3p, hsa-miR-6501-5p,
hsa-miR-6509-3p, hsa-miR-651-3p, hsa-miR-663a, hsa-miR-665, hsa-miR-6731-3p, hsa-miR-6733-5p, hsa-miR-6734-3p, hsa-miR-6739-5p, hsa-miR-6742-5p, hsa-miR-6743-5p, hsa-miR-6763-5p, hsa-miR-6769a-3p, hsa-miR-6770-5p, hsa-miR-6780b-5p, hsa-miR-6783-5p, hsa-miR-6787-5p, hsa-miR-6797-5p, hsa-miR-6798-5p, hsa-miR-6804-5p, hsa-miR-6806-3p, hsa-miR-6808-5p, hsa-miR-6810-5p, hsa-miR-6818-5p, hsa-miR-6820-5p, hsa-miR-6832-3p,
hsa-miR-6838-5p, hsa-miR-6857-5p, hsa-miR-6864-3p, hsa-miR-6868-3p, hsa-miR-6884-5p, hsa-miR-6893-5p, hsa-miR-7-5p, hsa-miR-7157-5p, hsa-miR-7160-5p, hsa-miR-744-3p, hsa-miR-770-5p, hsa-miR-7704, hsa-miR-7851-3p, hsa-miR-8055, hsa-miR-8485, hsa-miR-875-3p, hsa-miR-92a-2-5p, hsa-miR-93-5p, hsa-miR-936, hsa-miR-940, hsa-miR-9500

microRNA set: calcium-ion regulated exocytosis (GO:0017156)
